Organism: Danio rerio
Source: FishEnrichr library GO Biological Process 2018
Set type: genes annotated to a Gene Ontology biological process

Genes (10):
lmx1ba, lmx1bb, neurod4, nkd1, pou5f3, shha, smo, smoc1, vangl2, wnt11

Gene set: morphogenesis of embryonic epithelium (GO:0016331)
